AKAP6 (Homo sapiens): relations recorded in curated interaction databases

AKAP6 interacts with ABL1 (IntAct) [PMID 17474147]; CALM1 (BioGRID) [PMID 15840729]; CALM2 (BioGRID) [PMID 15840729]; CALM3 (BioGRID) [PMID 15840729]; CDC5L (IntAct/BioGRID) [PMID 17043677, 31413325]; CFTR (BioGRID) [PMID 17110338]; CRK (IntAct) [PMID 17474147]; DISC1 (IntAct/BioGRID) [PMID 17043677, 31413325]; DTNBP1 (IntAct/BioGRID) [PMID 17043677]; FMR1 (IntAct) [PMID 31413325]; FYN (IntAct) [PMID 17474147]; GRB2 (IntAct) [PMID 17474147]; MYC (BioGRID) [PMID 21150319]; NCK1 (IntAct) [PMID 17474147]; NRIP1 (IntAct) [PMID 35914814]; OPTN (IntAct/BioGRID) [PMID 23414517]; PCNT (IntAct) [PMID 35914814]; PDE4A (BioGRID) [PMID 11296225]; PDE4D (BioGRID/HPRD) [PMID 11296225]; PIK3R1 (IntAct) [PMID 17474147]; PPP2CA (BioGRID) [PMID 11590243]; PRKAR2A (BioGRID/HPRD) [PMID 10413680, 12672969]; RYR1 (BioGRID) [PMID 11590243]; RYR2 (IntAct/BioGRID/HPRD) [PMID 10830164, 11352932]; SRC (IntAct) [PMID 17474147].
AKAP6 interacts with TRAF3IP1 (IntAct) [PMID 31413325]; VIRMA (BioGRID) [PMID 29507755].